Organism: Homo sapiens
Source: Biocyc, Enrichment Map gene sets

Genes (12):
- NSDHL (NAD(P) dependent 3-beta-hydroxysteroid dehydrogenase NSDHL)
- DHCR7 (7-dehydrocholesterol reductase)
- DHCR24 (24-dehydrocholesterol reductase)
- TM7SF2 (transmembrane 7 superfamily member 2)
- SC5D (sterol-C5-desaturase)
- EBP (EBP cholestenol delta-isomerase)
- HSD17B7 (hydroxysteroid 17-beta dehydrogenase 7)
- FDFT1 (farnesyl-diphosphate farnesyltransferase 1)
- SQLE (squalene epoxidase)
- LBR (lamin B receptor)
- LSS (lanosterol synthase)
- KCNH7 (potassium voltage-gated channel subfamily H member 7)

Pathway: cholesterol biosynthesis III (via desmosterol)
Identifier: PWY66-4
